GO term: fat cell differentiation
Species: Xenopus tropicalis
Database: Gene Ontology annotations
Description: The process in which a relatively unspecialized cell acquires specialized features of an adipocyte, an animal connective tissue cell specialized for the synthesis and storage of fat.
Identifier: GO:0045444
Synonyms: adipocyte cell differentiation; adipocyte differentiation; adipose cell differentiation
Parent terms: is a cell differentiation
Aspect: biological process
Evidence codes: IBA biological aspect of ancestor; IEA electronic annotation; ISS sequence or structural similarity

Genes annotated directly (5):
- fam120b (family with sequence similarity 120 member B): involved in, IBA
- foxo1 (forkhead box O1): acts upstream of or within, ISS PMID:22510882
- psmb8 (proteasome 20S subunit beta 8): acts upstream of or within, IEA
- tmem120a (transmembrane protein 120A): involved in, IBA
- tmem120b (transmembrane protein 120B): involved in, IBA
